Compounds and their targets, DGIdb
Organism: Homo sapiens

MDX-1342: CD19 (binder; ChEMBL, TTD, TdgClinicalTrial)
KRN-7000: CD1D (DTC)
AH10-7: CD1D (GuideToPharmacology)
SIPLIZUMAB: CD2 (inhibitor; ChEMBL, TTD, TdgClinicalTrial)
SAMALIZUMAB: CD200 (inhibitor; ChEMBL, TTD)
OSPA PROTEIN: CD22 (TEND, TTD, TdgClinicalTrial)
Anti-CD22-CAR-transduced T cells: CD22 (TTD)
Targeted ranpirnase conjugates: CD22 (TTD)
Anti-CD22: CD22 (TTD)
CART22 cells expressing anti-CD22 scFv TCRz:41BB: CD22 (TTD)
Retroviral vector-transduced autologous T cells to express CD22-specific CARs: CD22 (TTD)
CD22-Targeted CAR-T cells: CD22 (TTD)
ANTI-CD22 CAR T CELLS PREPARATION: CD22 (TTD)
CART-22 cells: CD22 (TTD)
CD22-CART: CD22 (TTD)
ANTI-CD22 CAR-EXPRESSING T LYMPHOCYTES: CD22 (TTD)
CAR-T cells targeting CD22: CD22 (TTD)
CART22 cells: CD22 (TTD)
CD22-specific CAR T-cells also expressing an EGFRt: CD22 (TTD)
CART22-65s cells: CD22 (TTD)
JCAR018: CD22 (TTD)
BL-22: CD22 (TTD)
CD19/CD22 CAR T cells: CD22 (TTD); CD19 (TTD)
Patient-derived CD19- and CD22 specific CAR: CD22 (TTD); CD19 (TTD)
Anti-CD19/22-CAR vector-transduced T cells: CD22 (TTD); CD19 (TTD)
CD19-TCRz-41BB and CD22-TCRz-41BB CAR-T Cells: CD22 (TTD); CD19 (TTD)
4SCAR19 and 4SCAR22: CD22 (TTD); CD19 (TTD)
CD19/CD22 CAR T-Cells: CD22 (TTD); CD19 (TTD)
CD19/CD22 Chimeric Antigen Receptor T Cells: CD22 (TTD); CD19 (TTD)
CART-19/22: CD22 (TTD); CD19 (TTD)
CART22-65s cells and huCART19 Cells: CD22 (TTD); CD19 (TTD)
4SCAR19/22 T cells: CD22 (TTD); CD19 (TTD)
CD19 and CD22 CAR-T Cells: CD22 (TTD); CD19 (TTD)
Donor-derived CD19/22 bispecific CAR-T cells: CD22 (TTD); CD19 (TTD)
MOXETUMOMAB PASUDOTOX: CD22 (antibody, binder; ChEMBL, GuideToPharmacology, TTD); EEF2 (inhibitor; ChEMBL)
INOTUZUMAB OZOGAMICIN: CD22 (antibody, binder; ChEMBL, GuideToPharmacology, TTD, TdgClinicalTrial); ABL1 (FDA, PharmGKB); BCR (FDA, PharmGKB)
INOTUZUMAB: CD22 (binder; ChEMBL)
EPRATUZUMAB 90Y: CD22 (binder; ChEMBL)
MONO-DGA-RFB4: CD22 (binder; ChEMBL)
YTTRIUM Y 90 EPRATUZUMAB: CD22 (binder; ChEMBL)
